Organism: Mus musculus
Source: Alliance of Genome Resources disease annotations
Evidence codes: IEA electronic annotation

Associated genes (1):
- Rbbp8 (retinoblastoma binding protein 8, endonuclease): implicated via orthology, IEA based on RBBP8 (Hsa)

Disease: Seckel syndrome 2
A Seckel syndrome characterized by growth retardation, microcephaly with impaired intellectual development, and a characteristic facial appearance that has material basis in homozygous mutation in the RBBP8 gene on chromosome 18q11.
Identifier: DOID:0070013
Synonyms: bird-headed dwarfism 2; microcephalic primordial dwarfism 2; SCKL2; Seckel-type dwarfism 2
Parent terms: is a Seckel syndrome; is a microcephaly; is a Dwarfism
